Gene set: Ptosis
Species: Homo sapiens
Database: Harmonizome dataset DisGeNET Gene-Disease Associations
Description: An eye disease characterized by the drooping or falling of the upper or lower eyelid. (Human Disease Ontology, DOID_0060260)
Link: https://www.disgenet.org/browser/0/1/0/C0033377
Set type: disease
Association: gene-disease associations curated from genetic association studies
Measurement: genetic association by data aggregation from genome-wide association and other genetic association studies

Genes (594):
A2ML1, AARS1, ABCC8, ABHD5, ACSL3, ACTA1, ACTB, ACTG1, ACTL6B, ADAR, ADNP, ADPRS, AFG3L2, AGRN, AHI1, AIP, AK9, AKT1, ALDOA, ALG14, ALG2, ALX1, ALX3, ANKLE2, ANO10,
ANOS1, AP3B2, APC, ARHGEF2, ARID1A, ARID1B, ARID2, ARL13B, ARL3, ARMC9, ARTN, ARV1, ARVCF, ASXL2, ATP6V1A, ATRX, ATXN3, AUTS2, B3GLCT, B9D1, B9D2, BCL2, BCOR, BCS1L, BDNF,
BIN1, BPIFA2, BPTF, BRAF, BRCA1, BRCA2, BRIP1, BRPF1, C1QBP, C9orf72, CACNA1A, CACNA1B, CALD1, CBL, CC2D2A, CCDC141, CCDC47, CDC42, CDH23, CDK13, CEP104, CEP120, CEP290, CEP41, CFL2,
CHAT, CHCHD10, CHD4, CHD7, CHN1, CHRNA1, CHRNB1, CHRND, CHRNE, CHRNG, CLTC, CNKSR2, CNTNAP1, COA8, COL13A1, COL1A1, COL25A1, COL2A1, COL3A1, COLEC10, COLEC11, COLQ, COMT, COQ2, COX10,
COX14, COX15, COX20, COX6B1, COX8A, COXFA4, CPLANE1, CPLX1, CREBBP, CSNK2A1, CSPP1, CTBP1, CYFIP2, DARS2, DBH, DCC, DCHS1, DCN, DDC, DGUOK, DHCR7, DHDDS, DIS3L2, DLAT, DNA2,
DNM1, DNM1L, DNM2, DOK7, DPAGT1, DPF2, DUSP6, DVL1, DVL3, EARS2, EBP, ECEL1, ECHS1, EDN1, EDNRB, EED, EEF1A2, EFEMP2, EIF3K, ELN, EMD, ENO1, EP300, ERCC4, ERF,
ESR2, FANCA, FANCB, FANCC, FANCD2, FANCE, FANCF, FANCG, FANCI, FANCL, FANCM, FARS2, FASTKD2, FAT4, FBLN5, FBN1, FBXL3, FDX2, FEZF1, FGD1, FGF12, FGF17, FGF8, FGFR1, FGFR2,
FGFR3, FGFRL1, FHL1, FLI1, FLNA, FLRT3, FOXC2, FOXE3, FOXL2, FOXRED1, FUS, FZD2, GABRB2, GABRG2, GCK, GFER, GFPT1, GLE1, GLI3, GMPPB, GNAI3, GP1BB, GPC4, GPRASP2, GRIA3,
GRIN2D, GRM1, HACD1, HCN1, HDAC8, HESX1, HIF1A, HIRA, HMGB3, HNRNPK, HOXB1, HPGD, HRAS, HS6ST1, HSPG2, HUWE1, HYLS1, IARS2, IDS, IER3IP1, IFIH1, IGF1, IL17RD, INPP5E, INS,
IREB2, ITCH, ITGA7, JMJD1C, KANSL1, KAT6A, KAT6B, KATNIP, KBTBD13, KCNA2, KCNB1, KCNJ11, KDM5B, KDM6A, KIAA0586, KIF11, KIF21A, KIF5A, KIFBP, KISS1R, KITLG, KLHL41, KMT2A, KMT2D, KRAS,
KRT14, KRT5, LAMC1, LETM1, LGI4, LIG4, LIPT1, LMNA, LMOD3, LMX1B, LONP1, LOX, LRP12, LRP4, LZTR1, MAD2L2, MAF, MAFB, MAOA, MAP2K1, MAP2K2, MAP3K20, MARK3, MASP1, MBD5,
MCM5, MECP2, MED12, MED25, MEFV, MEN1, MGME1, MICU1, MITF, MKS1, MMP9, MRAS, MRPS34, MSMB, MT-CO1, MT-CO2, MT-CO3, MT-ND1, MT-ND2, MT-ND3, MT-ND4, MT-ND5, MT-ND6, MTFMT, MTM1,
MTMR14, MTRFR, MUSK, MYF5, MYF6, MYH3, MYH7, MYH8, MYL2, MYMK, MYO18B, MYO9A, MYPN, NAA10, NALCN, NARS2, NDUFA1, NDUFA10, NDUFA11, NDUFA12, NDUFA13, NDUFA2, NDUFA6, NDUFA9, NDUFAF1,
NDUFAF2, NDUFAF3, NDUFAF4, NDUFAF5, NDUFAF6, NDUFB10, NDUFB11, NDUFB3, NDUFB9, NDUFS1, NDUFS2, NDUFS3, NDUFS4, NDUFS6, NDUFS7, NDUFS8, NDUFV1, NDUFV2, NEB, NECAP1, NELFA, NF1, NGLY1, NHS, NIPBL,
NOP56, NOTCH3, NPHP1, NPY, NRAS, NSD2, NSMF, NSUN2, NTRK2, NUBPL, NUS1, NXN, OMG, OPA1, PABPN1, PACS1, PALB2, PARS2, PAX3, PAX6, PAX7, PDGFRB, PDHA1, PDX1, PEPD,
PET100, PEX1, PEX10, PEX11B, PEX12, PEX13, PEX14, PEX16, PEX19, PEX2, PEX26, PEX3, PEX5, PEX6, PEX7, PGR, PHF6, PHOX2A, PHYH, PIBF1, PIEZO2, PIGL, PIK3CB, PIK3R2, PLCB4,
PLEC, PLXNA2, PLXND1, POLG, POLG2, PPP3CA, PREPL, PRL, PROK2, PROKR2, PSMD12, PSPH, PSPN, PTEN, PTPN11, PTPN22, PTS, PUM1, PVR, QRICH1, RAB3GAP1, RAD21, RAD51, RAD51C, RAF1,
RAP1A, RAP1B, RAPSN, RASA2, RB1, RBM19, REG1A, REV3L, RFWD3, RIDA, RIT1, RNASEH1, RNASEH2A, RNASEH2B, RNASEH2C, ROR2, RPGRIP1L, RRAS, RREB1, RRM2B, RSPRY1, RYR1, SALL4, SAMHD1, SC5D,
SCD, SCN3A, SCN4A, SCN8A, SCO1, SCO2, SDHA, SDHAF1, SDHD, SEC24C, SELENON, SEMA3A, SEMA3E, SEPTIN9, SETBP1, SETD5, SF3B4, SGPL1, SHANK3, SHBG, SIM2, SIX2, SKI, SLC12A6, SLC13A5,
SLC16A2, SLC17A5, SLC18A2, SLC18A3, SLC19A3, SLC1A2, SLC25A1, SLC25A4, SLC30A9, SLC3A1, SLC52A2, SLC52A3, SLC5A7, SLC6A8, SLC6A9, SLCO2A1, SLX4, SMAD4, SMARCA4, SMARCB1, SMARCC2, SMARCE1, SMC1A, SMC3, SNAI2,
SNAP25, SOS1, SOS2, SOST, SOX10, SOX11, SOX4, SPECC1L, SPR, SPRED1, SPRY4, SQSTM1, STAC3, STAMBP, STXBP1, STXBP3, SUCLA2, SULT2A1, SURF1, SYNE1, SYNE2, SYNGAP1, SYNJ1, SYT2, SZT2,
TAB2, TACO1, TACR3, TARDBP, TBC1D20, TBK1, TBX1, TCOF1, TCTN1, TCTN2, TENM3, TFAP2A, TFAP2B, TGFB1, TGIF1, TH, TIMMDC1, TK2, TLK2, TMEM107, TMEM126B, TMEM138, TMEM216, TMEM231, TMEM237,
TMEM43, TMEM67, TNXB, TOP3A, TP63, TPM2, TPM3, TRAF7, TRAK1, TREX1, TTN, TUBB3, TUBB6, TWIST1, TWNK, TYMP, UBA1, UBA5, UBE2T, UBE3B, UFD1, UNC80, VAMP1, VCP, WDR11,
WDR73, WFS1, WNT1, WNT5A, WT1, WWOX, XRCC2, YAP1, YARS2, YWHAG, ZBTB20, ZC4H2, ZEB2, ZFHX4, ZIC4, ZMYND11, ZNF423, ZNF462, ZSWIM6
